Hypothemycin
Homo sapiens, DSigDB

Evidence: kinase inhibitor profiling, MRC panel

Targets (6):
- MAP3K7 (mitogen-activated protein kinase kinase kinase 7): 2.0% of control activity at 1.00uM
- PRKD1 (protein kinase D1): 11.0% of control activity at 1.00uM
- MAPK15 (mitogen-activated protein kinase 15): 11.0% of control activity at 1.00uM
- MAP2K2 (mitogen-activated protein kinase kinase 2): 9.0% of control activity at 1.00uM
- MAP2K1 (mitogen-activated protein kinase kinase 1): 1.0% of control activity at 1.00uM
- FLT1 (fms related receptor tyrosine kinase 1): 5.0% of control activity at 0.10uM; 3.0% of control activity at 1.00uM
